Set: motor neuron degeneration
Species: Mus musculus (genes given as human orthologs)
Database: Harmonizome dataset MPO Gene-Phenotype Associations
Description: retrogressive impairment of function or destruction of the cells that innervate an effector (muscle or glandular) tissue and are responsible for transmission of motor impulses (Mammalian Phenotype Ontology, MP_0000938)
Link: http://www.informatics.jax.org/searches/Phat.cgi?id=MP:0000938
Set type: phenotype
Association: gene-phenotype associations from phenotyping studies of knockout mice
Measurement: association by various assays depending on phenotype

Genes (26):
APAF1, AR, ATCAY, ATP8A2, BCL2, CLN8, CLP1, CNTF, CTF1, DCTN1, DYNC1H1, EEF1A2, ERBB3, GIGYF2, GPHN, HTRA2, IGHMBP2, LTN1, SCYL1, SOX10, SOX2, TBCE, UCHL1, VCP, VEGFA,
VPS54
